Disease: Advanced Prostate Carcinoma
Species: Homo sapiens
Database: DisGeNET, all sources
UMLS: C4744712
Class: Neoplastic Process

Score below 0.1, mostly text-mined (9):
- KLK3 (kallikrein related peptidase 3)
- CDKN1A (cyclin dependent kinase inhibitor 1A)
- CDKN1B (cyclin dependent kinase inhibitor 1B)
- IL6 (interleukin 6)
- PLAG1 (PLAG1 zinc finger)
- PROS1 (protein S)
- SST (somatostatin)
- NPEPPS (aminopeptidase puromycin sensitive)
- PSAT1 (phosphoserine aminotransferase 1)
